membrane invagination
Bos taurus, Gene Ontology annotations

The infolding of a membrane.

Identifier: GO:0010324
Parent terms: is a membrane organization
Child terms with annotated genes: plasma membrane invagination (23)
Aspect: biological process
Evidence codes: IEA electronic annotation

Genes annotated directly (3):
- CHMP4A (charged multivesicular body protein 4A): involved in, IEA
- FCHO2 (FCH and mu domain containing endocytic adaptor 2): involved in, IEA
- FNBP1L (formin binding protein 1 like): involved in, IEA

Further genes annotated to more specific terms (23):
RAC1 SNX33 RHOA XKR4 AIF1 GSN ADGRB1 AURKB CLCN2 SPIRE2 XKR6 ARHGAP12 PLK1 VAMP7 SH3BP1 THBS1 ALKBH4 XKR8 MYH9 XKR7 ARHGAP25 CDC42 FCGR1A
